absent ureteric bud
Mus musculus (genes given as human orthologs), Harmonizome dataset MPO Gene-Phenotype Associations

absence of the epithelial swelling on the Wolffian duct that elongates to invade the adjacent metanephric mesenchyme (Mammalian Phenotype Ontology, MP_0010978)

Link: http://www.informatics.jax.org/searches/Phat.cgi?id=MP:0010978
Set type: phenotype
Association: gene-phenotype associations from phenotyping studies of knockout mice
Measurement: association by various assays depending on phenotype

Genes (8):
EYA1, GATA3, GDF11, GDNF, GFRA1, LAMC1, OSR1, PAX2
